Gene set: MP:0002820 abnormal premaxilla morphology
Species: Mus musculus
Database: Enrichr library MGI Mammalian Phenotype 2017
Set type: genes associated with a phenotype

Genes (11):
Cdon, Dlx6, Fbln1, Fgfr3, Ifitm5, Nabp2, Satb2, Tcof1, Tfap2a, Wdr19, Zeb1
